Organism: Homo sapiens
Source: miEAA, miRWalk GO mature

microRNAs (10):
- hsa-miR-125b-5p
- hsa-miR-128-3p
- hsa-miR-142-3p
- hsa-miR-196a-5p
- hsa-miR-21-5p
- hsa-miR-26b-5p
- hsa-miR-30c-5p
- hsa-miR-335-5p
- hsa-miR-423-5p
- hsa-miR-484

microRNA set: GO0007215 glutamate receptor signaling pathway
